cyanosis
Mus musculus (genes given as human orthologs), Harmonizome dataset IMPC Knockout Mouse Phenotypes

A bluish or purplish discoloration of the skin and mucous membranes due to an increase in the amount of deoxygenated hemoglobin in the blood or a structural defect in the hemoglobin molecule. (Human Phenotype Ontology, HP_0000961)

Set type: phenotype
Association: gene-phenotype associations from phenotyping studies of knockout mice
Measurement: association by various assays depending on phenotype

Genes (9):
- PSEN1 (presenilin 1)
- ZNF536 (zinc finger protein 536)
- RAI14 (retinoic acid induced 14)
- BCLAF1 (BCL2 associated transcription factor 1)
- KIF5A (kinesin family member 5A)
- CACNA1S (calcium voltage-gated channel subunit alpha1 S)
- MSX1 (msh homeobox 1)
- CGN (cingulin)
- C12orf57 (chromosome 12 open reading frame 57)
